microRNA set: NONMMUG027418
Species: Mus musculus
Database: miEAA, NPInter precursor

microRNAs (1):
- mmu-mir-494
